# Prdm4

Organism: Mus musculus
Source: miEAA, NPInter mature

microRNAs (29):
- mmu-miR-1298-5p
- mmu-miR-141-3p
- mmu-miR-15a-3p
- mmu-miR-15b-3p
- mmu-miR-16-1-3p
- mmu-miR-181a-5p
- mmu-miR-181b-5p
- mmu-miR-181c-5p
- mmu-miR-181d-5p
- mmu-miR-1907
- mmu-miR-195a-5p
- mmu-miR-195b
- mmu-miR-322-3p
- mmu-miR-323-3p
- mmu-miR-340-3p
- mmu-miR-374b-3p
- mmu-miR-382-3p
- mmu-miR-384-3p
- mmu-miR-466l-3p
- mmu-miR-497a-5p
- mmu-miR-503-3p
- mmu-miR-543-3p
- mmu-miR-6342
- mmu-miR-6353
- mmu-miR-6419
- mmu-miR-664-3p
- mmu-miR-691
- mmu-miR-703
- mmu-miR-877-3p
